Organism: Rattus norvegicus
Source: Rat Genome Database disease ontology annotations
Evidence codes: ISO sequence orthology

Genes annotated directly (1):
- Flg2 (filaggrin 2): ISO from OMIM

Disease: peeling skin syndrome 6
A peeling skin syndrome that has material basis in homozygous mutation in the FLG2 gene on chromosome 1q21.3.
Identifier: DOID:0070525
Synonyms: PSS6
Parent terms: is a peeling skin syndrome
